# negative regulation of nucleotide-binding oligomerization domain containing 1 signaling pathway

Organism: Sus scrofa
Source: Gene Ontology annotations
Aspect: biological process
Evidence codes: IEA electronic annotation

Any process that stops, prevents, or reduces the frequency, rate, or extent of the nucleotide-binding oligomerization domain containing 1 (NOD1) pathway.

Genes annotated directly (1):
- TNFAIP3 (TNF alpha induced protein 3): involved in, IEA

Identifier: GO:0070429
Synonyms: negative regulation of NOD1 signaling pathway; negative regulation of nucleotide-binding oligomerization domain containing 1 signalling pathway
Parent terms: is a negative regulation of nucleotide-binding domain, leucine rich repeat containing receptor signaling pathway; is a regulation of nucleotide-binding oligomerization domain containing 1 signaling pathway
Regulates: negatively regulates nucleotide-binding oligomerization domain containing 1 signaling pathway
